microRNA set: Respiratory epithelial cell
Species: Homo sapiens
Database: miEAA, Published cell specific mature

microRNAs (3):
- hsa-miR-138-5p
- hsa-miR-6881-3p
- hsa-miR-6732-3p
